GO term: L-2-aminoadipate:2-oxoglutarate transaminase activity
Species: Drosophila melanogaster
Database: Gene Ontology annotations
Description: Catalysis of the reaction: L-2-aminoadipate + 2-oxoglutarate = 2-oxoadipate + L-glutamate.
Identifier: GO:0047536
Synonyms: 2-aminoadipate aminotransferase activity; 2-aminoadipate transaminase activity
Parent terms: is a transaminase activity
Aspect: molecular function
Evidence codes: IBA biological aspect of ancestor; ISS sequence or structural similarity

Genes annotated directly (1):
- CG6321 (uncharacterized protein): enables, ISS; IBA
